Disease: 46, XX Disorders of Sex Development
Species: Homo sapiens
Database: Rat Genome Database disease ontology annotations
Description: Congenital conditions in individuals with a female karyotype, in which the development of the gonadal or anatomical sex is atypical.
Identifier: DOID:9005851
Synonyms: 46,XX DISORDER OF SEX DEVELOPMENT; 46,XX DSD; female pseudohermaphroditism; female pseudohermaphroditisms
Parent terms: is a disorder of sexual development
Child terms with annotated genes: 46,XX sex reversal (6); Mayer-Rokitansky-Kuster-Hauser syndrome (9); hyperandrogenism (7); 46 XX gonadal dysgenesis (23)
Evidence codes: EXP inferred from experiment; IAGP association of genotype and phenotype

Genes annotated directly (2):
- NR3C1 (nuclear receptor subfamily 3 group C member 1): EXP from CTD PMID:11932321
- TYRO3 (TYRO3 protein tyrosine kinase): IAGP from ClinVar

Further genes annotated to more specific terms (40):
ANAPC10, AR, BMP15, BMPR2, BNC1, CHD7, CLPP, CYP21A2, DAP3, DHX37, ESR2, FANCL, FBN1, FSHR, GPN2, GREB1L, H6PD, HNRNPCL1, HROB, HSD11B1, HSD17B4, IL6ST, MCM9, MRPL49, MRPS22,
NR2F2, NR5A1, NRXN1, NSD2, NUP107, PPARG, PSMC3IP, RSPO1, SOHLH1, SOX9, SPIDR, SRD5A2, SRY, WNT4, ZSWIM7
